# MP_THIN_HYPOGLOSSAL_NERVE

Organism: Mus musculus
Source: MSigDB 2026.2.Mm, Mammalian Phenotype Ontology

slender appearance of the motor nerve which innervates all the intrinsic and all but one of the extrinsic muscles of the tongue

Members (18):
- Hmgxb3 (HMG box domain containing 3)
- H13 (histocompatibility 13)
- Cyp11a1 (cytochrome P450, family 11, subfamily a, polypeptide 1)
- 4933434E20Rik
- Traf6 (TNF receptor-associated factor 6)
- Nsun2 (NOL1/NOP2/Sun domain family member 2)
- Cmip (c-Maf inducing protein)
- Dbn1 (drebrin 1)
- Rpgrip1l (Rpgrip1-like)
- Fut8 (fucosyltransferase 8)
- Polb (polymerase (DNA directed), beta)
- Capza2 (capping actin protein of muscle Z-line subunit alpha 2)
- Tulp4 (TUB like protein 4)
- Flvcr2 (feline leukemia virus subgroup C cellular receptor 2)
- Kifbp (kinesin family binding protein)
- Chtop (chromatin target of PRMT1)
- Cog6 (component of oligomeric golgi complex 6)
- Actn4 (actinin alpha 4)

Exact source: MP:0013834
